Organism: Mus musculus
Source: Mouse Genome Informatics, Mammalian Phenotype annotations of single-gene genotypes

Genes whose perturbation gives this phenotype (2):
- Fbn1 (fibrillin 1): Fbn1<Tsk>/Fbn1<+> PMID:6971670
- Tomm5 (translocase of outer mitochondrial membrane 5): Tomm5<Gt(OST44663)Lex>/Tomm5<Gt(OST44663)Lex> PMID:22688586

Further genes annotated to more specific terms (1):
Mmp14

Phenotype: abnormal alveolar pore morphology
any structural anomaly of the openings in the alveolar septum that permit air flow between adjacent alveoli
Identifier: MP:0010904
Synonyms: abnormal interalveolar pores; abnormal pores of Kohn
Parent terms: is a abnormal pulmonary interalveolar septum morphology
Child terms with annotated genes: absent alveolar pores (1)
